Organism: Bos taurus
Source: Gene Ontology annotations
Aspect: biological process
Evidence codes: IEA electronic annotation

Genes annotated directly: involved in, IEA (5):
- TLE5 (TLE family member 5, transcriptional modulator)
- APOA1 (apolipoprotein A1)
- MAPK7 (mitogen-activated protein kinase 7)
- KLF4 (KLF transcription factor 4)
- SH2B3 (SH2B adaptor protein 3)

Further genes annotated to more specific terms (36):
- YTHDF2 (YTH N6-methyladenosine RNA binding protein F2)
- CYLD (CYLD lysine 63 deubiquitinase)
- GPS2 (G protein pathway suppressor 2)
- PALM3 (paralemmin 3)
- USP25 (ubiquitin specific peptidase 25)
- NLRC5 (NLR family CARD domain containing 5)
- PTPN2 (protein tyrosine phosphatase non-receptor type 2)
- PARP14 (poly(ADP-ribose) polymerase family member 14)
- METTL3 (methyltransferase 3, N6-adenosine-methyltransferase complex catalytic subunit)
- NOL3 (nucleolar protein 3)
- OTUD4 (OTU deubiquitinase 4)
- BIRC7 (baculoviral IAP repeat containing 7)
- MUL1 (mitochondrial E3 ubiquitin protein ligase 1)
- SORL1 (sortilin related receptor 1)
- H2BC11 (H2B clustered histone 11)
- SAMHD1 (SAM and HD domain containing deoxynucleoside triphosphate triphosphohydrolase 1)
- DCST1 (DC-STAMP domain containing 1)
- ACKR5 (atypical chemokine receptor 5)
- PTPRC (protein tyrosine phosphatase receptor type C)
- ADIPOQ (adiponectin, C1Q and collagen domain containing)
- NR1H4 (nuclear receptor subfamily 1 group H member 4)
- RNF113A (ring finger protein 113A)
- F6R8Z4
- IRAK3 (interleukin 1 receptor associated kinase 3)
- STAT2 (signal transducer and activator of transcription 2)
- TAX1BP1 (Tax1 binding protein 1)
- CNOT7 (CCR4-NOT transcription complex subunit 7)
- MMP12 (matrix metallopeptidase 12)
- CSN2 (casein beta)
- CCL5 (C-C motif chemokine ligand 5)
- CACTIN (cactin, spliceosome C complex subunit)
- ISG15 (ISG15 ubiquitin like modifier)
- F2RL1 (F2R like trypsin receptor 1)
- OTOP1 (otopetrin 1)
- IL1RN (interleukin 1 receptor antagonist)
- SIGIRR (single Ig and TIR domain containing)

GO term: negative regulation of response to cytokine stimulus
Any process that decreases the rate, frequency, or extent of a response to cytokine stimulus.
Identifier: GO:0060761
Parent terms: is a negative regulation of response to stimulus; is a regulation of response to cytokine stimulus
Regulates: negatively regulates response to cytokine
Child terms with annotated genes: negative regulation of cytokine-mediated signaling pathway (38); negative regulation of response to type II interferon (3)
